Organism: Homo sapiens
Source: DSigDB
Evidence: ChEMBL activity

Targets (1):
- AR (androgen receptor)

Compound: periciazine
